Compound: PEFICITINIB
Species: Homo sapiens
Database: Probes & Drugs

Targets (4):
- JAK1 (Janus kinase 1): biochemical pActivity 8.41
- TYK2 (tyrosine kinase 2): biochemical pActivity 8.32
- JAK3 (Janus kinase 3): biochemical pActivity 9.15
- JAK2 (Janus kinase 2): biochemical pActivity 8.3
